pyrimidine nucleobase biosynthetic process
Pseudomonas aeruginosa PAO1, Gene Ontology annotations

The chemical reactions and pathways resulting in the formation of pyrimidine nucleobases, 1,3-diazine, organic nitrogenous bases.

Identifier: GO:0019856
Synonyms: pyrimidine base anabolism; pyrimidine base biosynthesis; pyrimidine base biosynthetic process; pyrimidine base formation; pyrimidine base synthesis
Parent terms: is a pyrimidine nucleobase metabolic process; is a nucleobase biosynthetic process; is a pyrimidine-containing compound biosynthetic process
Child terms with annotated genes: 'de novo' pyrimidine nucleobase biosynthetic process (6); pyrimidine nucleobase salvage (1); uracil biosynthetic process (1)
Aspect: biological process
Evidence codes: IBA biological aspect of ancestor; IEA electronic annotation

Genes annotated directly (3):
- PA2268 (hypothetical protein): involved in, IBA
- pyrC (dihydroorotase): involved in, IEA
- pyrG (CTP synthetase): involved in, IBA

Further genes annotated to more specific terms (6):
- pyrF (orotidine 5'-phosphate decarboxylase)
- carA (carbamoyl phosphate synthase small subunit)
- pyrD (dihydroorotate dehydrogenase)
- upp (uracil phosphoribosyltransferase)
- pyrE (orotate phosphoribosyltransferase)
- pyrB (aspartate carbamoyltransferase)
